Organism: Homo sapiens
Source: miEAA, miRWalk GO mature

microRNAs (5):
hsa-miR-125b-5p, hsa-miR-124-3p, hsa-miR-193b-3p, hsa-miR-192-5p, hsa-miR-335-5p

microRNA set: GO0031005 filamin binding
